L-741,741 HYDROCHLORIDE
Homo sapiens, Probes & Drugs

Targets (7):
- CYP1A2 (cytochrome P450 family 1 subfamily A member 2): biochemical pActivity 4.7
- CYP3A4 (cytochrome P450 family 3 subfamily A member 4): biochemical pActivity 4.9
- DRD3 (dopamine receptor D3): cellular pActivity 6.32
- DRD4 (dopamine receptor D4): cellular pActivity 8.6
- KMT2A (lysine methyltransferase 2A): biochemical pActivity 4.47
- MEN1 (menin 1): biochemical pActivity 4.47
- TSHR (thyroid stimulating hormone receptor): biochemical pActivity 4.5
